# GW514786X

Organism: Homo sapiens
Source: Probes & Drugs

Targets (7):
- ACVR1B (activin A receptor type 1B): inhibitor; biochemical pActivity 6.1
- CIT (citron rho-interacting serine/threonine kinase): inhibitor; biochemical pActivity 5.66
- CSNK1D (casein kinase 1 delta): inhibitor; biochemical pActivity 5.85
- GRK6 (G protein-coupled receptor kinase 6): inhibitor; biochemical pActivity 5.65
- MAPK14 (mitogen-activated protein kinase 14): inhibitor; biochemical pActivity 6.06
- MAPKAPK2 (MAPK activated protein kinase 2): inhibitor; biochemical pActivity 6.05
- PKN3 (protein kinase N3): inhibitor; biochemical pActivity 6.11
